Disease: Immunodeficiency 76
Species: Homo sapiens
Database: Rat Genome Database disease ontology annotations
Identifier: DOID:9003039
Synonyms: FCHO1-RELATED CONDITION; IMD76
Parent terms: is a primary immunodeficiency disease
Evidence codes: IAGP association of genotype and phenotype

Genes annotated directly (1):
- FCHO1 (FCH and mu domain containing endocytic adaptor 1): IAGP from ClinVar; IAGP from OMIM; IAGP from ClinVar PMID:17576681; 2 more
